lytic endotransglycosylase activity
Pseudomonas aeruginosa PAO1, Gene Ontology annotations

Catalysis of the endolytic cleavage of the (1->4)-beta-glycosidic linkage between N-acetylmuramic acid (MurNAc) and N-acetylglucosamine (GlcNAc) residues in peptidoglycan with concomitant formation of a 1,6-anhydrobond in the MurNAc residue.

Identifier: GO:0008932
Parent terms: is a peptidoglycan lytic transglycosylase activity
Aspect: molecular function
Evidence codes: IBA biological aspect of ancestor; IEA electronic annotation

Genes annotated directly (4):
- mltD (membrane-bound lytic murein transglycosylase D): enables, IBA
- PA2963 (hypothetical protein): enables, IEA
- PA4000 (hypothetical protein): enables, IEA
- PA4485 (hypothetical protein): enables, IEA
